dedicator
Homo sapiens, Harmonizome dataset GeneRIF Biological Term Annotations

Set type: biological term
Association: gene-biological term associations from literature-supported statements describing functions of genes
Measurement: association by literature curation

Genes (10):
- AKT1 (AKT serine/threonine kinase 1)
- BMP4 (bone morphogenetic protein 4)
- CDC42 (cell division cycle 42)
- CXCR4 (C-X-C motif chemokine receptor 4)
- DOCK2 (dedicator of cytokinesis 2)
- DOCK6 (dedicator of cytokinesis 6)
- DOCK8 (dedicator of cytokinesis 8)
- MIR21 (microRNA 21)
- PIK3CG (phosphatidylinositol-4,5-bisphosphate 3-kinase catalytic subunit gamma)
- WAS (WASP actin nucleation promoting factor)
